# bdkrb2

Organism: Homo sapiens
Source: Harmonizome dataset GeneRIF Biological Term Annotations
Set type: biological term
Association: gene-biological term associations from literature-supported statements describing functions of genes
Measurement: association by literature curation

bradykinin receptor B2. This gene encodes a receptor for bradykinin. The 9 aa bradykinin peptide elicits many responses including vasodilation, edema, smooth muscle spasm and pain fiber stimulation. This receptor associates with G proteins that stimulate a phosphatidylinositol-calcium second messenger system. Alternate start codons result in two isoforms of the protein. [provided by RefSeq, Jul 2008] (NCBI Entrez Gene Database, 624)

Genes (5):
ACE, BDKRB2, GNB3, LEP, NOS3
